Phenotype: hydrocephaly
Species: Mus musculus
Database: Mouse Genome Informatics, Mammalian Phenotype annotations of single-gene genotypes
Description: excessive accumulation of cerebrospinal fluid in the brain, especially the cerebral ventricles, often leading to increased brain size and other brain trauma
Identifier: MP:0001891
Synonyms: hydrocephalus; hydroencephaly
Parent terms: is a abnormal brain development; is a abnormal brain ventricular system morphology
Child terms with annotated genes: obstructive hydrocephaly (18); non-obstructive hydrocephaly (10)

Genes whose perturbation gives this phenotype (219):
- Adamts20: Adamts20<bt-Bei1>/Adamts20<bt-Bei1> PMID:31600785
- Adgb: Adgb<em1(IMPC)Mbp>/Adgb<em1(IMPC)Mbp>
- Adgra2: Adgra2<tm1.2Bstc>/Adgra2<tm1.2Bstc> PMID:21421844
- Ak7: Ak7<Gt(OST434404)Lex>/Ak7<Gt(OST434404)Lex> PMID:21746835; Ak7<Tg(tetO-Hmox1)67Sami>/Ak7<Tg(tetO-Hmox1)67Sami> PMID:18776131
- Ak8: Ak8<Gt(OST16378)Lex>/Ak8<Gt(OST16378)Lex> PMID:21746835
- Apaf1: Apaf1<tm1Her>/Apaf1<tm1Her> PMID:10656767; Apaf1<tm1Mak>/Apaf1<tm1Mak> PMID:9753321; Apaf1<Gt(IRESBetageo)XIX18Pgr>/Apaf1<Gt(IRESBetageo)XIX18Pgr> PMID:9753320
- Apob: Apob<tm1Unc>/Apob<tm1Unc> PMID:7597652; Apob<tm1Mae>/Apob<tm1Mae> PMID:8921909; Apob<tm1Mae>/Apob<+> PMID:8921909
- Arb2a: Arb2a<Tg(Tyr)TpNpin>/Arb2a<Tg(Tyr)TpNpin> PMID:29311329
- Arhgef15: Arhgef15<tm1.1(KOMP)Vlcg>/Arhgef15<tm1.1(KOMP)Vlcg>
- Arid1b: Arid1b<em1Hzhu>/Arid1b<+> PMID:28695822; Arid1b<em1Iha>/Arid1b<+> PMID:28867767
- Arl5c: Arl5c<tm1.1(KOMP)Vlcg>/Arl5c<tm1.1(KOMP)Vlcg>
- Arl6 (ADP-ribosylation factor-like 6): Arl6<tm2Vcs>/Arl6<tm2Vcs> PMID:22139371
- Asah1: Asah1<tm1Medin>/Asah1<tm1Medin> PMID:23681708
- Atxn1l: Atxn1l<tm2.1Hzo>/Atxn1l<tm2.1Hzo> PMID:22014525; Atxn1l<tm2.1Hzo>/Atxn1l<+> PMID:22014525
- b2b3121.2Clo: b2b3121.2Clo/b2b3121.2Clo
- b2b3121Clo: b2b3121Clo/b2b3121Clo
- B3glct: B3glct<tm1.2Nari>/B3glct<tm1.2Nari> PMID:31600785
- B4gat1 (beta-1,4-glucuronyltransferase 1): B4gat1<m1Ddg>/B4gat1<tm1(KOMP)Vlcg> PMID:23217742
- Bbs1 (Bardet-Biedl syndrome 1): Bbs1<tm1Vcs>/Bbs1<tm1Vcs> PMID:23160237
- bh: bh/bh
- Bhlha9: Bhlha9<tm1.1(KOMP)Vlcg>/Bhlha9<tm1.1(KOMP)Vlcg>
- Bicd2: Bicd2<tm1.1Hgrd>/Bicd2<tm1.1Hgrd> PMID:24614806
- bpck: bpck/bpck PMID:19211713
- Cabp4: Cabp4<tm1.1(KOMP)Vlcg>/Cabp4<tm1.1(KOMP)Vlcg>
- Casp3: Casp3<tm1Flv>/Casp3<tm1Flv> PMID:8934524; Casp3<tm1Dsp>/Casp3<tm1Dsp> PMID:15156583
- Casp9: Casp9<tm1Mak>/Casp9<tm1Mak> PMID:9708736
- cb: cb/cb
- Cc2d2a: Cc2d2a<tm1Asw>/Cc2d2a<tm1Asw> PMID:24947469
- Ccdc39: Ccdc39<prh>/Ccdc39<prh> PMID:21515572; Ccdc39<prh>/Ccdc39<tm1a(KOMP)Wtsi> PMID:29317443
- Ccdc40: Ccdc40<lnks>/Ccdc40<lnks> PMID:21131974
- Ccdc85c: Ccdc85c<hhy>/Ccdc85c<hhy> PMID:15283996
- Ccno: Ccno<tm1b(EUCOMM)Wtsi>/Ccno<tm1b(EUCOMM)Wtsi> PMID:25712475
- Cdon: Cdon<tm1Rsk>/Cdon<tm1Rsk> PMID:16648472; Cdon<tm2Rsk>/Cdon<tm2Rsk> PMID:16648472
- Celsr1 (cadherin, EGF LAG seven-pass G-type receptor 1): Celsr1<ctb-2J>/Celsr1<ctb-2J>; Celsr1<ctb>/Celsr1<ctb>
- Cep290: Cep290<Gt(CC0582)Wtsi>/Cep290<Gt(CC0582)Wtsi> PMID:24946806
- Cep55: Cep55<em1.1Hyli>/Cep55<em1.1Hyli> PMID:33475699
- Cetn2: Cetn2<tm1.1Wbae>/Y PMID:24790208
- Cfap206: Cfap206<tm1.2Gos>/Cfap206<tm1.2Gos> PMID:32376681
- Cfap43: Cfap43<em1Sono>/Cfap43<em1Sono> PMID:31004071
- Cfap45 (cilia and flagella associated protein 45): Cfap45<em1Hmd>/Cfap45<em1Hmd> PMID:33139725
- Cfap52: Cfap52<em1Cya>/Cfap52<em1Cya> PMID:37236356
- Cfap53: Cfap53<em1Cya>/Cfap53<em1Cya> PMID:34124066
- Cfap54 (cilia and flagella associated protein 54): Cfap54<Gt(IST10309B2)Tigm>/Cfap54<Gt(IST10309B2)Tigm> PMID:26224312
- Cfap57: Cfap57<em1(IMPC)Mbp>/Cfap57<em1(IMPC)Mbp>
- Cfap70: Cfap70<em1Chnsr>/Cfap70<em1Chnsr> PMID:37352829
- Chd7 (chromodomain helicase DNA binding protein 7): Chd7<Coa1>/Chd7<+> PMID:22658483
- Chsy1: Chsy1<em1(IMPC)Mbp>/Chsy1<em1(IMPC)Mbp>
- Cilk1: Cilk1<tm1a(KOMP)Mbp>/Cilk1<tm1a(KOMP)Mbp> PMID:24853502
- Clxn: Clxn<tm1.1Osb>/Clxn<tm1.1Osb> PMID:31240264
- Cnpy4 (canopy FGF signaling regulator 4): Cnpy4<em1(IMPC)Ccpcz>/Cnpy4<em1(IMPC)Ccpcz>
- Col10a1: Col10a1<tm1Bhr>/Col10a1<tm1Bhr> PMID:10811836
- Col18a1 (collagen, type XVIII, alpha 1): Col18a1<tm1Hms>/Col18a1<tm1Hms> PMID:15254016
- Colec12: Colec12<em1(IMPC)Mbp>/Colec12<em1(IMPC)Mbp>
- crf26: crf26/crf26
- ctl: ctl/ctl
- Cwh43: Cwh43<em1Mdj>/Cwh43<em1Mdj> PMID:33459505; Cwh43<em1Mdj>/Cwh43<+> PMID:33459505; Cwh43<em1Mdj>/Cwh43<em2Mdj> PMID:33459505
- Cycs: Cycs<tm1Mak>/Cycs<tm1Mak> PMID:15907471
- Dbf: Dbf/Dbf<+> PMID:9062079
- Dlg5: Dlg5<tm1Vv>/Dlg5<tm1Vv> PMID:17765678; Dlg5<tm1b(EUCOMM)Wtsi>/Dlg5<+>
- Dnaaf11: Dnaaf11<tm1.2Hmd>/Dnaaf11<tm1.2Hmd> PMID:27353389
- Dnaaf2: Dnaaf2<tm1.1Mkis>/Dnaaf2<tm1.1Mkis> PMID:23525783
- Dnaaf4: Dnaaf4<tm1.2Jjlo>/Dnaaf4<tm1.2Jjlo> PMID:23872636
- Dnah5: Dnah5<Tg1Htz>/Dnah5<Tg1Htz> PMID:11912187; Dnah5<hlb612>/Dnah5<hlb612> PMID:18037990
- Dnai1: Dnai1<tm1.2Leo>/Dnai1<tm1.2Leo> PMID:19906869; Dnai1<b2b284Clo>/Dnai1<b2b284Clo> PMID:24306492
- Dnali1: Dnali1<em1Yxc>/Dnali1<em1Yxc> PMID:36792588
- Dnm2: Dnm2<b2b2159Clo>/Dnm2<b2b2159Clo>
- Dpcd (deleted in primary ciliary dyskinesia): Dpcd/Poll<Gt(OST280355)Lex>/Dpcd/Poll<Gt(OST280355)Lex> PMID:21746835
- Drc1 (dynein regulatory complex subunit 1): Drc1<em1Mngx>/Drc1<em1Mngx> PMID:34169321; Drc1<em2Mngx>/Drc1<em2Mngx> PMID:34169321; Drc1<em3Mngx>/Drc1<em3Mngx> PMID:34169321
- Drc2: Ccdc65<em11Gpt>/Ccdc65<em11Gpt> PMID:35844805
- Drc4: Gas8<Gt(CH0760)Wtsi>/Gas8<Gt(CH0760)Wtsi> PMID:27472056; Gas8<Gt(CH0760)Wtsi>/Gas8<em1Bky> PMID:27472056
- Dscam: Dscam<del17>/Dscam<del17> PMID:21904980; Dscam<3J>/Dscam<3J> PMID:23300735
- Egfl8: Egfl8<tm1.1(KOMP)Vlcg>/Egfl8<tm1.1(KOMP)Vlcg>
- egl2: egl2/egl2
- Eml1: Eml1<tm1.2Ics>/Eml1<tm1.2Ics> PMID:31173351
- Fbxl3: Fbxl3<em1(IMPC)Ccpcz>/Fbxl3<em1(IMPC)Ccpcz>
- Fbxw18: Fbxw18<em1(IMPC)Ccpcz>/Fbxw18<+>
- Fgf15: Fgf15<tm1.1(KOMP)Vlcg>/Fgf15<+>
- Fkrp: Fkrp<tm1Itl>/Fkrp<tm1Itl> PMID:20675713; Fkrp<tm1Scbr>/? PMID:26306834
- Foxc1: Foxc1<tm1Blh>/Foxc1<tm1Blh> PMID:9635428; Foxc1<hith>/Foxc1<hith> PMID:17715063; Foxc1<tm1.1Tsku>/Foxc1<tm1.1Tsku> PMID:22522965
- Foxj1: Foxj1<tm1Bph>/Foxj1<tm1Bph> PMID:9739041; Foxj1<tm1Slb>/Foxj1<tm1Slb> PMID:10873152; Foxj1<tm1.1(cre/ERT2/GFP)Htg>/Foxj1<tm1.1(cre/ERT2/GFP)Htg> PMID:24550157
- Frem2: Frem2<my>/Frem2<my>
- fsq: fsq/fsq
- Gas2l2: Gas2l2<tm1a(KOMP)Wtsi>/Gas2l2<tm1a(KOMP)Wtsi> PMID:30665704
- Gdf6: Gdf6<em1(IMPC)Ccpcz>/Gdf6<+>
- Gdf7: Gdf7<tm1Tmj>/Gdf7<tm1Tmj> PMID:9808626; Gdf7<tm1Kng>/Gdf7<tm1Kng> PMID:11356025
- Gldc: Gldc<Gt(EUCG0001d02)Hmgu>/Gldc<Gt(EUCG0001d02)Hmgu> PMID:25736695
- Gli2: Gli2<tm6.1Alj>/Gli2<tm6.1Alj> PMID:16571625; Gli2<tm1Alj>/Gli2<tm6.1Alj> PMID:16571625
- Gli3: Gli3<TgBR>/Gli3<+> PMID:12112872; Gli3<Pdn>/Gli3<Pdn> PMID:2323034
- Gmnc: Gmnc<tm1.1Strc>/Gmnc<tm1.1Strc> PMID:26933123
- Gnl1: Gnl1<em1(IMPC)Tcp>/Gnl1<em1(IMPC)Tcp>
- Golga1: Golga1<awag>/Golga1<awag>
- Gtf2ird1: Gtf2ird1<Gt(XE465)Byg>/Gtf2ird1<+> PMID:19109438
- Hnrnph2: Hnrnph2<em2Jpat>/Y PMID:37463454; Hnrnph2<em1Jpat>/Y PMID:37463454; Hnrnph2<em1Jpat>/Hnrnph2<+> PMID:37463454; 1 more
- Hoatz: Hoatz<em1Seta>/Hoatz<em1Seta> PMID:32248064
- Hsd17b2: Hsd17b2<tm1Mpo>/Hsd17b2<tm1Mpo> PMID:18048640
- hy1 (hydrocephalus 1): hy1/hy1 PMID:16577489; hy1/hy1
- hy2: hy2/hy2 PMID:16587949
- Hydin: Hydin<hy3>/Hydin<hy3>; Hydin<hyrh>/Hydin<hyrh>; Hydin<hy3-Tg(Bdnf)459Ove>/Hydin<hy3-Tg(Bdnf)459Ove> PMID:12461648; 1 more
- Ift172: Ift172<avc1>/Ift172<avc1> PMID:21653639
- Ift56: Ift56<hop-hpy>/Ift56<hop-hpy> PMID:142347
- Il20rb: Il20rb<tm1b(KOMP)Wtsi>/Il20rb<tm1b(KOMP)Wtsi>
- Itgav: Itgav<tm1Hyn>/Itgav<tm1Hyn> PMID:9827803
- Itgb8 (integrin beta 8): Itgb8<tm1Lfr>/Itgb8<tm1Lfr> PMID:12050137
- Ivl: Ivl<tm1b(KOMP)Wtsi>/Ivl<tm1b(KOMP)Wtsi>
- Jam3: Jam3<tm1Rha>/Jam3<tm1Rha> PMID:23029139
- Jhy: Jhy<Tg(Dlk1-lacZ)#aJvs>/Jhy<Tg(Dlk1-lacZ)#aJvs> PMID:23906841
- Katnip: Katnip<Gt(RRG309)Byg>/Katnip<Gt(RRG309)Byg> PMID:26714646
- kavh: kavh/kavh PMID:25834070
- Kcng4: Kcng4<tm1.1(KOMP)Vlcg>/Kcng4<tm1.1(KOMP)Vlcg>
- Kif19a: Kif19a<tm1Noh>/Kif19a<tm1Noh> PMID:23168168
- Kif27: Kif27<Gt(OST441915)Lex>/Kif27<Gt(OST441915)Lex> PMID:21746835
- Kif3a: Kif3a<tm1Noh>/Kif3a<tm1Noh> PMID:10330409
- Kif6: Kif6<tm1c(KOMP)Mbp>/Kif6<tm1c(KOMP)Mbp> PMID:30475797; Kif6<em1Rgray>/Kif6<em1Rgray> PMID:30475797; Kif6<em1(IMPC)Ccpcz>/Kif6<em1(IMPC)Ccpcz>
- Kif7: Kif7<b2b2254Clo>/Kif7<b2b2254Clo>
- l11Jus50: l11Jus50/l11Jus50
- L1cam: L1cam<tm1.1Vlem>/L1cam<tm1.1Vlem> PMID:15067019; L1cam<tm1(tTA)Msch>/Y PMID:11164829; L1cam<tm1Mtei>/Y PMID:11164829
- Lbr: Lbr<ic-J>/Lbr<ic-J> PMID:12490533
- lgl: lgl/lgl PMID:3406741
- Llgl1: Llgl1<tm1.1Vv>/Llgl1<tm1.1Vv> PMID:15037549
- Lmx1a: Lmx1a<dr>/Lmx1a<dr>
- Lrrcc1: Lrrcc1<tm1b(EUCOMM)Wtsi>/Lrrcc1<tm1b(EUCOMM)Wtsi>
- Marcksl1: Marcksl1<tm1Stl>/Marcksl1<tm1Stl> PMID:8700893
- Mboat7: Mboat7<tm1Lex>/Mboat7<tm1Lex> PMID:21746835
- Mcidas: Mcidas<em1Sroy>/Mcidas<em1Sroy> PMID:30877126
- Mcl1 (myeloid cell leukemia sequence 1): Mcl1<em1(IMPC)Mbp>/Mcl1<+>
- Mks1: Mks1<krc>/Mks1<krc> PMID:19776033; Mks1<tm1a(EUCOMM)Wtsi>/Mks1<tm1a(EUCOMM)Wtsi> PMID:23454480
- Mns1: Mns1<tm1Jw>/Mns1<tm1Jw> PMID:22396656
- Mpv17l2 (MPV17 mitochondrial membrane protein-like 2): Mpv17l2<tm1.1(KOMP)Mbp>/Mpv17l2<+>
- Msi1: Msi1<tm1Okn>/Msi1<tm1Okn> PMID:12407178; Msi1<tm1.1(cre/ERT2)Njen>/Msi1<tm1.1(cre/ERT2)Njen> PMID:23132814
- Msx1 (msh homeobox 1): Msx1<tm1Bero>/Msx1<tm1Bero> PMID:12874124
- Mtf2: Mtf2<Gt(XD143)Byg>/Mtf2<Gt(XD143)Byg> PMID:17266133
- Myh10: Myh10<tm2Rsad>/Myh10<tm2Rsad> PMID:9356462; Myh10<tm3Rsad>/Myh10<tm3Rsad> PMID:15034141; Myh10<tm2Rsad>/Myh10<tm2Rsad> PMID:17519229; 5 more
- Myo9a: Myo9a<em1Atuf>/Myo9a<em1Atuf> PMID:33412162
- Naa10: Naa10<em1(IMPC)Mbp>/Y
- Nampt: Nampt<tm1.1(KOMP)Vlcg>/Nampt<+>
- Napa: Napa<hyh>/Napa<hyh> PMID:14575238
- Ncoa1: Ncoa1<tm1.1(KOMP)Vlcg>/Ncoa1<tm1.1(KOMP)Vlcg>
- Nfia: Nfia<tm1Rmg>/Nfia<tm1Rmg> PMID:10518556
- Nfix: Nfix<tm1Aes>/Nfix<tm1Aes> PMID:17353270
- Nherf1: Nherf1<tm1Ssl>/Nherf1<tm1Ssl> PMID:12169661
- Ninj1: Ninj1<tm1b(KOMP)Wtsi>/Ninj1<tm1b(KOMP)Wtsi> PMID:23690620; Ninj1<tm1Gto>/Ninj1<tm1Gto> PMID:24347169
- Nme5: Nme5<tm1Lex>/Nme5<tm1Lex> PMID:21746835
- Nme7: Nme7<Gt(OST31116)Lex>/Nme7<Gt(OST31116)Lex> PMID:20080492
- Notch3: Notch3<hpbk>/Notch3<hpbk>
- Nr2e1: Nr2e1<frc>/Nr2e1<frc> PMID:11997145
- Nrp2: Nrp2<tm1.2Mom>/Nrp2<tm1.2Mom> PMID:12019322
- Odad2: Odad2<b2b643Clo>/Odad2<b2b643Clo> PMID:23849778
- Odad4: Odad4<em#Omra>/Odad4<em#Omra> PMID:27486780
- Ophn1: Ophn1<tm1Bill>/Y PMID:17728457
- Pcm1: Pcm1<em1(IMPC)Tcp>/Pcm1<em1(IMPC)Tcp>
- Pdcd6ip (programmed cell death 6 interacting protein): Pdcd6ip<tm1.2Adz>/Pdcd6ip<tm1.2Adz> PMID:27336173; Pdcd6ip<em1(IMPC)Mbp>/Pdcd6ip<em1(IMPC)Mbp>
- Pfdn1: Pfdn1<Gt(GTR1.3)1Rul>/Pfdn1<Gt(GTR1.3)1Rul> PMID:18566413
- Pfdn5: Pfdn5<nmf5a>/Pfdn5<nmf5a> PMID:20956523
- Phip: Phip<em1(IMPC)Tcp>/Phip<+>
- Pigu: Pigu<tm1b(EUCOMM)Hmgu>/Pigu<+>
- Pkd1: Pkd1<tm2.2Bol>/Pkd1<tm2.2Bol> PMID:19774080; Pkd1<tm3.2Bol>/Pkd1<tm3.2Bol> PMID:19774080
- Polrmt (polymerase (RNA) mitochondrial (DNA directed)): Polrmt<em1(IMPC)Mbp>/Polrmt<+>
- Pomgnt1: Pomgnt1<tm1.1Cfg>/Pomgnt1<tm1.1Cfg> PMID:26306834
- Pomk: Pomk<Gt(OST243203)Lex>/Pomk<Gt(OST243203)Lex> PMID:21746835
- Ppil6: Ppil6<em1(IMPC)Hmgu>/Ppil6<em1(IMPC)Hmgu>
- Prmt3: Prmt3<tm1a(EUCOMM)Wtsi>/Prmt3<tm1a(EUCOMM)Wtsi> PMID:24652767
- Psen2: Psen2<em1(IMPC)Ccpcz>/Psen2<em1(IMPC)Ccpcz>
- Rabgap1: Rabgap1<tm1b(EUCOMM)Hmgu>/Rabgap1<tm1b(EUCOMM)Hmgu>
- Rad50: Rad50<tm4.1Jpt>/Rad50<+> PMID:24532689; Rad50<tm4Jpt>/Rad50<+> PMID:24532689
- Rfx4: Rfx4<Tg(Myh6-CYP2J2)Tr5Dcz>/Rfx4<+> PMID:12925582
- Rgsc396: Rgsc396/Rgsc396<+>
- Rnd3: Rnd3<Gt(IST12405G10)Tigm>/Rnd3<Gt(IST12405G10)Tigm> PMID:23630292
- Rpl31: Rpl31<Dts>/Rpl31<+>
- Rps12: Rps12<em1.1Nbakr>/Rps12<+> PMID:37272618
- Rsph9: Rsph9<em1Jwji>/Rsph9<em1Jwji> PMID:32709945
- sbse: sbse/sbse
- Scn8a (sodium channel, voltage-gated, type VIII, alpha): Scn8a<5J>/Scn8a<5J>
- Scube1: Scube1<em1(IMPC)Rbrc>/Scube1<em1(IMPC)Rbrc>
- Sig: Sig/Sig<+>; Sig/Sig
- Slc25a18: Slc25a18<em1(IMPC)Mbp>/Slc25a18<em1(IMPC)Mbp>
- Slc39a4: Slc39a4<tm1Gka>/Slc39a4<+> PMID:17483098
- Slc7a7: Slc7a7<em1(IMPC)Bay>/Slc7a7<em1(IMPC)Bay> PMID:32504080
- Sls: Sls/Sls<+>
- Slx4: Slx4<tm1a(EUCOMM)Wtsi>/Slx4<tm1a(EUCOMM)Wtsi> PMID:21240276
- Smurf2: Smurf2<tm1Yez>/Smurf2<tm1Yez> PMID:22045334
- Socs7: Socs7<tm1Wsa>/Socs7<tm1Wsa> PMID:15494444; Socs7<tm1Pbro>/Socs7<tm1Pbro> PMID:16127460
- Sox21: Sox21<em1(IMPC)Mbp>/Sox21<em1(IMPC)Mbp>
- Spag17: Spag17<tm1d(KOMP)Wtsi>/Spag17<tm1d(KOMP)Wtsi> PMID:23418344
- Spag6l: Spag6l<tm1Jfs>/Spag6l<tm1Jfs> PMID:12167721
- Spast: Spast<tm1b(KOMP)Wtsi>/Spast<tm1b(KOMP)Wtsi>
- Spef2: Spef2<bgh>/Spef2<bgh> PMID:21715716
- Spred1: Spred1<em1(IMPC)Ccpcz>/Spred1<em1(IMPC)Ccpcz>
- Srgap3: Srgap3<tm1.1Zi>/Srgap3<tm1.1Zi> PMID:22820399
- Stk36: Stk36<tm1Lex>/Stk36<tm1Lex> PMID:21746835
- Stra6: Stra6<tm1Jvli>/Stra6<tm1Jvli> PMID:24852372
- Suz12: Suz12<tm1Xmir>/Suz12<+> PMID:19535498
- Syt9: Syt9<em1(IMPC)Tcp>/Syt9<em1(IMPC)Tcp>
- Tgif1: Tgif1<tm1.1Caw>/Tgif1<+> PMID:23459932; Tgif1<tm1.1Caw>/Tgif1<tm1.1Caw> PMID:23459932
- Tinf2: Tinf2<tm2.2Tdl>/Tinf2<+> PMID:24449270
- Tmed10: Tmed10<tm1.1(KOMP)Vlcg>/Tmed10<+>
- Tmem63c: Tmem63c<em1(IMPC)Rbrc>/Tmem63c<em1(IMPC)Rbrc>
- tmgc27: tmgc27/tmgc27
- Tnks: Tnks<em1(IMPC)Hmgu>/Tnks<em1(IMPC)Hmgu>
- Tom1l2: Tom1l2<Gt(XG909)Byg>/Tom1l2<Gt(XG909)Byg> PMID:18343975; Tom1l2<Gt(XG909)Byg>/Tom1l2<+> PMID:18343975
- Tpbg: Tpbg<tm1Plst>/Tpbg<tm1Plst> PMID:20376365
- Trabd2b: Trabd2b<em2(IMPC)Ccpcz>/Trabd2b<em2(IMPC)Ccpcz>
- Trim71: Trim71<em1Ktka>/Trim71<+> PMID:35379995
- Trip6: Trip6<tm1b(EUCOMM)Hmgu>/Trip6<tm1b(EUCOMM)Hmgu>; Trip6<tm1.2Pher>/Trip6<tm1.2Pher> PMID:34620853
- Trp53bp2: Trp53bp2<tm1Xlu>/Trp53bp2<tm1Xlu> PMID:20619750
- Trp73 (transformation related protein 73): Trp73<tm1Fmc>/Trp73<tm1Fmc> PMID:10716451
- Ttbk2: Ttbk2<tm1a(EUCOMM)Hmgu>/Ttbk2<tm1a(EUCOMM)Hmgu> PMID:30532139
- Tubb2b: Tubb2b<brdp>/Tubb2b<brdp> PMID:21515572
- Tubb4b: Tubb4b<tm2b(EUCOMM)Wtsi>/Tubb4b<tm2b(EUCOMM)Wtsi> PMID:38031972
- Ulk4: Ulk4<tm1Lex>/Ulk4<tm1Lex> PMID:21746835
- Usp18: Usp18<tm1Dez>/Usp18<tm1Dez> PMID:12208842
- Vac14: Vac14<ingls>/Vac14<ingls> PMID:19037259
- Vav2: Vav2<tm1Tnr>/Vav2<tm1Tnr> PMID:17202406
- Wdr11 (WD repeat domain 11): Wdr11<Gt(Ayu21-KBW205)Imeg>/Wdr11<Gt(Ayu21-KBW205)Imeg> PMID:29263200
- Whto: Whto/Whto<+> PMID:18629060
- Wnt1: Wnt1<tm1Mrc>/Wnt1<tm1Mrc> PMID:2202907
- Wnt10b: Wnt10b<tm1e.1(KOMP)Wtsi>/Wnt10b<tm1e.1(KOMP)Wtsi>
- Zdhhc3: Zdhhc3<tm1.1(KOMP)Vlcg>/Zdhhc3<tm1.1(KOMP)Vlcg>
- Zic5 (zinc finger protein of the cerebellum 5): Zic5<tm1Jaru>/Zic5<tm1Jaru> PMID:15136147
- Zmynd10 (zinc finger, MYND domain containing 10): Zmynd10<tm1(KOMP)Wtsi>/Zmynd10<tm1(KOMP)Wtsi> PMID:29601588

Further genes annotated to more specific terms (12):
Add1 Dnaaf5 E2f5 Gfap Nek1 Odad3 oh p23-ST1 Ptpn20 Smarcb1 Sptan1 Tal2
